Organism: Homo sapiens
Source: DSigDB
Evidence: text mining of abstracts

Genes named with it (118):
- RHO (rhodopsin): PMID 21311741, 20504333, 24389816, 21705428, 20164449, 20181845
- BMP4 (bone morphogenetic protein 4): PMID 22634317, 23884641, 23884641, 23184530, 23328540, 21204619
- PAX3 (paired box 3): PMID 23848057, 21763782, 23328540, 24810423, 20178884, 21465537
- PGP (phosphoglycolate phosphatase): PMID 22799338, 24846135, 21502403, 23403953, 20066738, 20004081
- MXD3 (MAX dimerization protein 3): PMID 22022609, 20553909, 20304828, 20470885, 20564330, 23013422
- CXXC1 (CXXC finger protein 1): PMID 23519646, 23562654, 23564418, 20215788, 23988723, 19775746
- ABCA1 (ATP binding cassette subfamily A member 1): PMID 23770000, 20124489, 21911040, 23346879, 20304828, 24144737
- VIM (vimentin): PMID 21407806, 23474084, 20975101, 23024790, 23840707
- RNASEH2A (ribonuclease H2 subunit A): PMID 24144737, 21852362, 21963386, 20506344, 20590529, 20609221
- PPARG (peroxisome proliferator activated receptor gamma): PMID 22873101, 23797495, 21637537, 21637537, 21224215, 19699029
- STAT3 (signal transducer and activator of transcription 3): PMID 22124464, 22124464, 23348693, 21497567, 23022987, 21465537
- ATP8A2 (ATPase phospholipid transporting 8A2): PMID 24793644, 21710238, 20882882, 22726680, 24344919, 21789245
- CASP8 (caspase 8): PMID 20553909, 20868669, 20132554, 20132554, 21468663, 20181093
- DNMT3A (DNA methyltransferase 3 alpha): PMID 22355002, 21057085, 23764468, 20132554, 22964322, 23709006
- NKX2-6 (NK2 homeobox 6): PMID 20606036, 21944777, 20070436, 20665673, 20547733, 21799893
- SETD2 (SET domain containing 2, histone lysine methyltransferase): PMID 24726658, 22552321, 24130924, 20080132, 22833680, 20179204
- AURKB (aurora kinase B): PMID 22025728, 23867991, 20651337, 23451817, 23228442, 22227581
- TUBE1 (tubulin epsilon 1): PMID 23659998, 20696758, 20452664, 20089874, 19782399, 22384084
- SCN5A (sodium voltage-gated channel alpha subunit 5): PMID 20591338, 24007823, 22785124, 24305225, 23104973, 23977047
- ELF3 (E74 like ETS transcription factor 3): PMID 21130077, 22967465, 21376104, 21473694, 22388778, 21520296
- DAND5 (DAN domain BMP antagonist family member 5): PMID 21074928, 19728174, 22875848, 24710631, 23297421, 20870783
- H2AX (H2A.X variant histone): PMID 21440453, 20643785, 23028696, 20356374, 20930262, 20939035
- NR3C1 (nuclear receptor subfamily 3 group C member 1): PMID 24040815, 22490492, 23084728, 20538901, 24211784
- ZNF234 (zinc finger protein 234): PMID 23297421, 21983014, 21490970, 20089040, 24204683, 23249388
- IFNA1 (interferon alpha 1): PMID 22217985, 20157787, 20573419, 21952924, 23729439, 21954451
- DNMT1 (DNA methyltransferase 1): PMID 22785124, 22609058, 22609058, 21791605, 21791605, 21791605
- TCOF1 (treacle ribosome biogenesis factor 1): PMID 24510582, 20643785, 20643785, 20069564, 20069564, 23564418
- TMPRSS11D (transmembrane serine protease 11D): PMID 23201405, 24627774, 20538901, 23203112, 20935208
- MYCN (MYCN proto-oncogene, bHLH transcription factor): PMID 22186300, 24134849, 23010743, 21912936, 20811720, 23108190
- INS (insulin): PMID 24137001, 21204619, 22833680, 23378917, 22419072, 21321581
- BCL2 (BCL2 apoptosis regulator): PMID 22391323, 22407380, 23165748, 20553909, 20868669, 19798105
- HDAC2 (histone deacetylase 2): PMID 22100169, 21586557, 21540836, 20633124, 24007823, 23750509
- CDKN2A (cyclin dependent kinase inhibitor 2A): PMID 24064951, 21850374, 23272236, 20190193, 20190193, 21967847
- PCNA (proliferating cell nuclear antigen): PMID 20210581, 22388778, 20939035, 20178884, 23307400, 23307400
- FBXW4 (F-box and WD repeat domain containing 4): PMID 22752337, 20215788, 23067401, 20587525, 23443790, 22989952
- TIMM8A (translocase of inner mitochondrial membrane 8A): PMID 23404119, 23370212, 22038994, 24418020, 21502403, 23403953
- MMP9 (matrix metallopeptidase 9): PMID 23510467, 23544610, 20442303, 21193210, 22421405, 24429678
- CYCS (cytochrome c, somatic): PMID 21965735, 20925046, 22407380, 19889954, 21993600, 20868669
- MEF2C (myocyte enhancer factor 2C): PMID 21944777, 19939859, 21799893, 20590529, 21751234
- PARP2 (poly(ADP-ribose) polymerase 2): PMID 19782399, 22967465, 21468663, 22570737, 21751234, 22214764
- CYGB (cytoglobin): PMID 22951721, 23591990, 20096088, 22693257, 20930312, 22167207
- EZH2 (enhancer of zeste 2 polycomb repressive complex 2 subunit): PMID 24137001, 21151932, 23404119, 20190193, 21232178, 24018208
- TNF (tumor necrosis factor): PMID 23064634, 23195574, 20960709, 21801383, 22580278, 23365428
- IGF2 (insulin like growth factor 2): PMID 22355002, 24627095, 21486115, 22456267, 23555160
- BDNF-AS (BDNF antisense RNA): PMID 21698166, 20633124, 24103311, 19728174, 24936215, 22711563
- SIRT1 (sirtuin 1): PMID 20118981, 23977047, 22992439, 20931131, 24127549, 24429678
- NSG1 (neuronal vesicle trafficking associated 1): PMID 21540836, 20450546, 23470540, 23562654, 21084857, 20962589
- TACR2 (tachykinin receptor 2): PMID 21741415, 23188729, 23188729, 21177832, 23203112, 23539512
- VDR (vitamin D receptor): PMID 23220548, 23093607, 22213330, 22213330, 20587525, 20153427
- SP3 (Sp3 transcription factor): PMID 19728174, 22875848, 24710631, 19818097, 20096088, 20385708
- NFKB2 (nuclear factor kappa B subunit 2): PMID 20960709, 23660387, 19710105, 20206692, 20130413, 23040637
- SOX2 (SRY-box transcription factor 2): PMID 21486115, 23370212, 22927334, 20547733, 23024790, 21799893
- TLR4 (toll like receptor 4): PMID 20157787, 22438967, 19710105, 22005560, 22005560, 23258328
- CYP46A1 (cytochrome P450 family 46 subfamily A member 1): PMID 23326422, 20096088, 22693257, 22693257, 20930312
- ESR1 (estrogen receptor 1): PMID 22476901, 22626855, 24160266, 23626803, 22290509, 19699029
- HSD17B1 (hydroxysteroid 17-beta dehydrogenase 1): PMID 19733430, 23067401, 24418020, 24312356, 21901157, 22325485
- EPHB2 (EPH receptor B2): PMID 25049740, 23073524, 20304828, 20347885, 21380726, 20470885
- ATM (ATM serine/threonine kinase): PMID 20356374, 20505264, 19858003, 20939035, 23106910
- CASP3 (caspase 3): PMID 20020183, 22391323, 23562654, 19909801, 23028696, 22967465
- SLC22A3 (solute carrier family 22 member 3): PMID 22020531, 23750509, 22785124, 21144563, 24627095, 23566670
- IRF6 (interferon regulatory factor 6): PMID 22512781, 21911040, 23272236, 23764468, 23258328, 22472906
- IL4 (interleukin 4): PMID 22999682, 21106524, 20728595, 22298527, 23543762, 22823387
- TAOK1 (TAO kinase 1): PMID 23087373, 23525112, 23166597, 23258328, 23971673, 20130413
- MMP2 (matrix metallopeptidase 2): PMID 23510467, 23135610, 22291969, 23544610, 23544610, 23544610
- TP53 (tumor protein p53): PMID 22707614, 21346816, 22580278, 23342112, 23470540, 20962589
- NFKB1 (nuclear factor kappa B subunit 1): PMID 20371366, 20960709, 20506344, 20206692, 20382965, 20130413
- MEF2A (myocyte enhancer factor 2A): PMID 21773810, 20590529, 20590529, 21751234, 22019851
- IL6 (interleukin 6): PMID 20371366, 24268632, 21981419, 23577829, 24746556, 20100935
- CX3CR1 (C-X3-C motif chemokine receptor 1): PMID 20696758, 24227836, 20452664, 20452664, 20089874, 23284848
- VEGFA (vascular endothelial growth factor A): PMID 22419664, 21203344, 22552321, 23201405, 20521387, 24936215
- MAPK3 (mitogen-activated protein kinase 3): PMID 23637748, 22828925, 22828925, 22992863, 25049740, 23043075
- EGFR (epidermal growth factor receptor): PMID 20737905, 22701735, 24707474, 22994780, 22157722, 22157722
- ACKR5 (atypical chemokine receptor 5): PMID 23543762, 22933299, 22679019, 22679019, 23981542
- SMAD2 (SMAD family member 2): PMID 21182936, 20304828, 23064763, 20470885, 22239687, 22227581
- MMP3 (matrix metallopeptidase 3): PMID 20164449, 23272236, 20237852, 20555348, 23017871
- MCL1 (MCL1 apoptosis regulator, BCL2 family member): PMID 23093607, 19798105, 20028768, 23667527, 20066738, 20004081
- CD4 (CD4 molecule): PMID 21838863, 22776176, 20801101, 20728595, 20596607
- ROCK1 (Rho associated coiled-coil containing protein kinase 1): PMID 20232294, 19737884, 20304828, 24763005, 24798237
- RUNX2 (RUNX family transcription factor 2): PMID 22873791, 22873791, 23085045, 23085045, 21290209, 19775746
- EP300 (EP300 lysine acetyltransferase): PMID 20388208, 21179216, 23916609, 21705428, 21467744, 21967847
- CDH2 (cadherin 2): PMID 21144563, 23135610, 23328540, 23370212, 23461975, 23024790
- IL3 (interleukin 3): PMID 24910998, 21771882, 20962278, 20124477, 20124477, 20124477
- MMP1 (matrix metallopeptidase 1): PMID 23575963, 20164449, 21424117, 21424117, 20237852
- OPTN (optineurin): PMID 24268632, 20510874, 21299717, 21299717, 23808420, 23623485
- TENM1 (teneurin transmembrane protein 1): PMID 20639048, 23010743, 22543497, 22907586, 24668547, 24737289
- FOXP3 (forkhead box P3): PMID 21844929, 22776176, 23694951, 20801101, 21057085, 21592365
- HDAC9 (histone deacetylase 9): PMID 21078662, 23764468, 21314984, 21324898, 21454220, 20179204
- HDAC5 (histone deacetylase 5): PMID 23252603, 19939859, 20181093, 20128820, 20128820, 22933299
- CYP2C8 (cytochrome P450 family 2 subfamily C member 8): PMID 22951721, 22951721, 22951721, 20932894, 21467744, 20404016
- TSC1 (TSC complex subunit 1): PMID 22273848, 21791605, 22825043, 21387304, 23470540, 21109974
- IL10 (interleukin 10): PMID 22266280, 22266280, 24174668, 23623485, 24601225
- PAK3 (p21 (RAC1) activated kinase 3): PMID 19923417, 20939035, 22270849, 22277651, 22308110, 24280698
- EREG (epiregulin): PMID 20388208, 20388208, 20603204, 22929011, 19308726
- JAG1 (jagged canonical Notch ligand 1): PMID 23830730, 19816947, 21852362, 20555348, 23745024, 24009686
- ETS1 (ETS proto-oncogene 1, transcription factor): PMID 21741415, 19909801, 22266280, 23660387, 22001963, 20564330
- PRDX2 (peroxiredoxin 2): PMID 19285668, 20569515, 20708232, 22257695, 22257695, 23377265
- JAK2 (Janus kinase 2): PMID 22124464, 20858855, 23430957, 21520296, 23064763
- FN1 (fibronectin 1): PMID 23806955, 20521387, 23024790, 23406592, 24456602, 24157878
- ZEB1 (zinc finger E-box binding homeobox 1): PMID 23461975, 23024790, 24945595, 23626803, 21411522
- DDR2 (discoidin domain receptor tyrosine kinase 2): PMID 23567968, 22915320, 20338881, 20132015, 22771823, 22001646
- EGF (epidermal growth factor): PMID 20737905, 20089874, 21497567, 23922722, 20399854, 23992541
- PITX2 (paired like homeodomain 2): PMID 23349465, 21151932, 23493374, 19939859, 24513177, 20385708
- CDK6 (cyclin dependent kinase 6): PMID 23404119, 22270849, 22957647, 24280698, 21051724, 24676336
- CBX8 (chromobox 8): PMID 20663859, 21636851, 22277651, 20699414, 25036040, 22114073
- ATP1A3 (ATPase Na+/K+ transporting subunit alpha 3): PMID 20429939, 20547733, 24400135, 24400135, 20565761
- HDAC4 (histone deacetylase 4): PMID 21773810, 21773810, 23925573, 20842113, 20842113, 20383178
- DKK1 (dickkopf Wnt signaling pathway inhibitor 1): PMID 23567267, 24793644, 22815877, 21779426, 20549706, 19847810
- CDT1 (chromatin licensing and DNA replication factor 1): PMID 22846052, 22846052, 22846052, 20060928, 21193408, 24332606
- ATR (ATR checkpoint kinase): PMID 23555160, 21779426, 20555348, 20555348, 21567192, 21567192
- PDX1 (pancreatic and duodenal homeobox 1): PMID 20622005, 23378917, 21502403, 24709674, 21330336, 23285096
- MYC (MYC proto-oncogene, bHLH transcription factor): PMID 21732496, 23022987, 20560708, 20560708, 20547733, 20558185
- HIF1A (hypoxia inducible factor 1 subunit alpha): PMID 22873101, 21640426, 20080132, 23591990, 20179204
- HEBP1 (heme binding protein 1): PMID 21320471, 21320471, 22226832, 22325485, 20062804, 23284002
- PTEN (phosphatase and tensin homolog): PMID 21954451, 22308110, 20128820, 20089040, 20565761
- BCL2L1 (BCL2 like 1): PMID 23506644, 23925573, 21473694, 23667527, 23403953, 24484372
- POLD4 (DNA polymerase delta 4, accessory subunit): PMID 21182936, 22407380, 20553909, 21497119, 20304828, 20975082
- CSH1 (chorionic somatomammotropin hormone 1): PMID 22100169, 21576516, 23567968, 22634317, 24464291, 23349465
- CDK4 (cyclin dependent kinase 4): PMID 23404119, 22270849, 21900881, 22957647, 24280698, 24676336

Compound: trichostatin A
